indole-3-acetonitrile nitrile hydratase activity
Arabidopsis thaliana, Gene Ontology annotations

Catalysis of the reaction: indole-3-acetonitrile + H2O = indole-3-acetamide.

Identifier: GO:0080109
Parent terms: is a nitrile hydratase activity
Aspect: molecular function
Evidence codes: IDA direct assay

Genes annotated directly (3):
- NIT1 (nitrilase 1): enables, IDA PMID:12430025
- NIT2 (nitrilase 2): enables, IDA PMID:12430025
- NIT3 (nitrilase 3): enables, IDA PMID:12430025
